Gene list: TG(22:2(13Z,16Z)/16:1(9Z)/20:4(8Z,11Z,14Z,17Z))
Species: Homo sapiens
Database: Harmonizome dataset HMDB Metabolites of Enzymes
Link: http://www.hmdb.ca/metabolites/HMDB54426
Set type: metabolite
Association: protein-metabolite associations by manual literature curation
Measurement: association by literature curation

Genes (34):
APOA1, APOA4, APOA5, APOB, APOC3, APOE, CD36, CEL, CES1, CETP, CPT1A, CPT1B, CPT2, DGAT1, DGAT2, LIPA, LIPC, LIPE, LIPF, LIPG, LPL, MGLL, MOGAT1, MOGAT2, MOGAT3,
MTTP, P4HB, PLB1, PNLIP, PNLIPRP1, PNLIPRP2, PNPLA3, PNPLA4, SLC27A1
